Relations of Homo sapiens FNDC5 in curated interaction databases, through Pathway Commons

FNDC5 interacts with A2ML1 (BioGRID) [PMID 33961781]; ADH1C (BioGRID) [PMID 33961781]; AGR2 (BioGRID) [PMID 33961781]; AKR1B10 (BioGRID) [PMID 33961781]; AKR1C1 (BioGRID) [PMID 33961781]; ALDH1A1 (BioGRID) [PMID 33961781]; ALDH3A1 (BioGRID) [PMID 33961781]; ALOX12B (BioGRID) [PMID 33961781]; AMY1A (BioGRID) [PMID 33961781]; AMY1B (BioGRID) [PMID 33961781]; AMY1C (BioGRID) [PMID 33961781]; ANXA8 (BioGRID) [PMID 33961781]; APOA1 (BioGRID) [PMID 33961781]; ARHGAP1 (BioGRID) [PMID 33961781]; ASPRV1 (BioGRID) [PMID 33961781]; ATP2A3 (IntAct/BioGRID) [PMID 28514442, 33961781]; AZGP1 (BioGRID) [PMID 33961781]; BPIFA1 (BioGRID) [PMID 33961781]; BPIFB1 (BioGRID) [PMID 33961781]; BPIFB2 (BioGRID) [PMID 33961781]; C3 (BioGRID) [PMID 33961781]; C6orf58 (BioGRID) [PMID 33961781]; CALML3 (BioGRID) [PMID 33961781]; CALML5 (BioGRID) [PMID 33961781]; CAPN15 (IntAct/BioGRID) [PMID 28514442, 33961781].
FNDC5 interacts with CAPNS2 (BioGRID) [PMID 33961781]; CBR1 (BioGRID) [PMID 33961781]; CD14 (BioGRID) [PMID 33961781]; CEACAM5 (BioGRID) [PMID 33961781]; CES2 (BioGRID) [PMID 33961781]; CKAP4 (BioGRID) [PMID 33961781]; CLIC3 (BioGRID) [PMID 33961781]; CRNN (BioGRID) [PMID 33961781]; DMBT1 (BioGRID) [PMID 33961781]; DPP4 (BioGRID) [PMID 33961781]; DSC2 (BioGRID) [PMID 33961781]; DSG3 (BioGRID) [PMID 33961781]; ENDOD1 (IntAct/BioGRID) [PMID 28514442, 33961781]; ENDOU (BioGRID) [PMID 33961781]; EPS8L1 (BioGRID) [PMID 33961781]; EPS8L2 (BioGRID) [PMID 33961781]; EVPL (BioGRID) [PMID 33961781]; FGG (BioGRID) [PMID 33961781]; FLG (BioGRID) [PMID 33961781]; GBP6 (BioGRID) [PMID 33961781]; GHITM (IntAct/BioGRID) [PMID 28514442]; GLTP (BioGRID) [PMID 33961781]; GNAL (IntAct/BioGRID) [PMID 28514442, 33961781]; H2AC20 (BioGRID) [PMID 33961781]; HP (BioGRID) [PMID 33961781].
FNDC5 interacts with HSPG2 (BioGRID) [PMID 33961781]; HTRA1 (BioGRID) [PMID 33961781]; IDH2 (BioGRID) [PMID 33961781]; IGHM (BioGRID) [PMID 33961781]; IGLC2 (BioGRID) [PMID 33961781]; IGLL5 (BioGRID) [PMID 33961781]; IL1RN (BioGRID) [PMID 33961781]; IVL (BioGRID) [PMID 33961781]; JCHAIN (BioGRID) [PMID 33961781]; KLK10 (BioGRID) [PMID 33961781]; KLK13 (BioGRID) [PMID 33961781]; KLK14 (BioGRID) [PMID 33961781]; LCN2 (BioGRID) [PMID 33961781]; LGALS7 (BioGRID) [PMID 33961781]; LGALS7B (BioGRID) [PMID 33961781]; LTF (BioGRID) [PMID 33961781]; LYZ (BioGRID) [PMID 33961781]; MACROH2A1 (BioGRID) [PMID 33961781]; MUC5AC (BioGRID) [PMID 33961781]; MUC5B (BioGRID) [PMID 33961781]; MUC7 (BioGRID) [PMID 33961781]; NAPA (BioGRID) [PMID 33961781]; NCCRP1 (BioGRID) [PMID 33961781]; NDRG2 (BioGRID) [PMID 33961781]; NIBAN2 (BioGRID) [PMID 33961781].
FNDC5 interacts with NUCB2 (BioGRID) [PMID 33961781]; ORM1 (BioGRID) [PMID 33961781]; PIGR (BioGRID) [PMID 33961781]; PIP (BioGRID) [PMID 33961781]; PKP1 (BioGRID) [PMID 33961781]; PKP3 (BioGRID) [PMID 33961781]; PLA2G4B (BioGRID) [PMID 33961781]; PLS3 (BioGRID) [PMID 33961781]; POF1B (BioGRID) [PMID 33961781]; PPIA (BioGRID) [PMID 33961781]; PPIB (BioGRID) [PMID 33961781]; PPL (BioGRID) [PMID 33961781]; PPP2R5A (BioGRID) [PMID 33961781]; PPP2R5B (BioGRID) [PMID 33961781]; PRSS8 (BioGRID) [PMID 33961781]; PSMD10 (BioGRID) [PMID 33961781]; PTS (HPRD) [PMID 11591653]; QSOX1 (BioGRID) [PMID 33961781]; RAB5A (BioGRID) [PMID 33961781]; RAB5B (BioGRID) [PMID 33961781]; RHBDD3 (IntAct/BioGRID) [PMID 28514442, 33961781]; RNGTT (BioGRID) [PMID 28675297]; RPTN (BioGRID) [PMID 33961781]; S100A2 (BioGRID) [PMID 33961781]; S100A8 (BioGRID) [PMID 33961781].
FNDC5 interacts with S100A9 (BioGRID) [PMID 33961781]; SAMD9 (BioGRID) [PMID 33961781]; SBSN (BioGRID) [PMID 33961781]; SCEL (BioGRID) [PMID 33961781]; SDR9C7 (BioGRID) [PMID 33961781]; SEMG2 (BioGRID) [PMID 33961781]; SERPINA1 (BioGRID) [PMID 33961781]; SERPINB12 (BioGRID) [PMID 33961781]; SERPINB13 (BioGRID) [PMID 33961781]; SERPINB2 (BioGRID) [PMID 33961781]; SERPINB3 (BioGRID) [PMID 33961781]; SERPINB4 (BioGRID) [PMID 33961781]; SERPINB8 (BioGRID) [PMID 33961781]; SLC9A1 (IntAct/BioGRID) [PMID 28514442, 33961781]; SLK (BioGRID) [PMID 33961781]; SPRR3 (BioGRID) [PMID 33961781]; STATH (BioGRID) [PMID 33961781]; SULT2B1 (BioGRID) [PMID 33961781]; TCN1 (BioGRID) [PMID 33961781]; TGM1 (BioGRID) [PMID 33961781]; TGM3 (BioGRID) [PMID 33961781]; THBS1 (BioGRID) [PMID 33961781]; TMCO3 (IntAct/BioGRID) [PMID 28514442, 33961781]; TMPRSS11D (BioGRID) [PMID 33961781]; TRIM29 (BioGRID) [PMID 33961781].
FNDC5 interacts with UPP1 (BioGRID) [PMID 33961781]; VIRMA (BioGRID) [PMID 29507755]; XRCC1 (BioGRID) [PMID 33961781]; YOD1 (BioGRID) [PMID 33961781]; ZG16B (BioGRID) [PMID 33961781]; ZNF185 (BioGRID) [PMID 33961781].